Organism: Homo sapiens
Source: Harmonizome dataset HuGE Navigator Gene-Phenotype Associations
Set type: phenotype
Association: gene-phenotype associations by automated GWAS curation
Measurement: genetic association by text-mining

Genes (7):
- ADH1B (alcohol dehydrogenase 1B (class I), beta polypeptide)
- ALDH2 (aldehyde dehydrogenase 2 family member)
- ASXL1 (ASXL transcriptional regulator 1)
- DNMT3A (DNA methyltransferase 3 alpha)
- JAK2 (Janus kinase 2)
- TET2 (tet methylcytosine dioxygenase 2)
- TP53 (tumor protein p53)

Gene list: Anemia, Macrocytic
